Organism: Homo sapiens
Source: Harmonizome dataset GO Cellular Component Annotations 2015
Set type: cellular component

Genes (277):
ABT1, AHR, AJUBA, ALX1, ALX4, ANKRD1, APEX1, ARID5A, ARNT, ARNT2, ASCC1, ASCL3, ATF1, ATF4, ATF5, ATF7IP, BARX2, BEX1, BMAL1, BMAL2, BRF1, BSX, CCNH, CDK2, CDK4,
CDK7, CEBPA, CEBPB, CLOCK, CREB1, CREBBP, CREG1, CREM, CRX, CTBP1, CTNNB1, DACH1, DDIT3, DEAF1, DMBX1, E2F1, E2F2, E2F3, E2F4, E2F5, E2F6, E2F7, E2F8, ECSIT, EDF1,
EP300, EPAS1, ERCC1, ERCC2, ERCC3, ERCC4, ERCC5, ETS1, EYA3, FIGLA, FOS, FOXE3, FOXF1, FOXF2, FOXH1, GATA1, GATA4, GATA6, GCM1, GFI1B, GSC, GTF2A1, GTF2A1L, GTF2A2, GTF2E2,
GTF2F1, GTF2F2, GTF2H1, GTF2H3, GTF2H4, GTF3C1, GTF3C2, GTF3C3, GTF3C4, GTF3C5, GTF3C6, HAND1, HAND2, HAX1, HDAC2, HDAC9, HELT, HES6, HIF1A, HIPK2, HMGA1, HNF1B, HNRNPAB, HOXA10, HOXA11,
HOXA9, HOXB13, HOXD12, HYAL2, ING2, IVNS1ABP, JUN, JUNB, JUND, KAT2A, KAT5, KDM1A, KLF4, LBX1, LDB1, LDB2, LEF1, LHX3, LMO2, LMO4, LPIN1, MAFB, MED17, MED23, MED27,
MED7, MEF2A, MEIS1, MGA, MLXIPL, MMS19, MNAT1, MSX1, MSX2, MTA2, MYF5, MYF6, MYOD1, MYOG, NAA15, NAA16, NCOA6, NCOR1, NEUROD1, NFATC1, NFATC2, NFATC4, NFYA, NFYB, NFYC,
NHLH2, NKX2-1, NKX2-5, NPAS2, NPAS4, NR1H3, NR2E3, NR4A3, NR6A1, ONECUT3, PARP1, PBX1, PBX2, PBX3, PDLIM1, PITX1, PITX2, PKNOX1, POLR1G, POU2F1, POU2F3, POU3F1, POU3F2, PPARG, PRKDC,
PRMT2, PROP1, PTF1A, PUS1, RARG, RB1, RBL1, RBL2, RBPJ, RBPJL, RCOR2, REL, RELA, RFX3, RIOX2, RUNX2, RXRA, SATB2, SCX, SIN3A, SIX1, SKI, SKOR1, SMAD1, SMAD2,
SMAD3, SMAD4, SMAD5, SMAD6, SMAD7, SMAD9, SNAI3, SNAPC4, SNF8, SNW1, SOX14, SOX15, SOX17, SOX18, SOX2, SOX4, SOX5, SOX8, SOX9, SUB1, SUPT3H, TADA3, TAF1, TAF10, TAF11,
TAF12, TAF13, TAF1A, TAF1B, TAF1D, TAF1L, TAF2, TAF3, TAF4, TAF4B, TAF5, TAF5L, TAF6, TAF7, TAF7L, TAF8, TAF9, TAF9B, TAL1, TBP, TBPL1, TBX2, TBX5, TCF12, TCF3,
TCF4, TCF7, TCF7L1, TCF7L2, TEAD2, TEAD3, TFAP2D, TFDP1, TFDP2, TFDP3, TLE1, TP53, TP63, TP73, TRIM28, TRRAP, TWIST2, USF1, VDR, WWOX, WWTR1, XRCC6, YAP1, YY1, ZEB1,
ZFHX3, ZFPM1

Gene list: transcription factor complex
A protein complex that is capable of associating with DNA by direct binding, or via other DNA-binding proteins or complexes, and regulating transcription. (Gene Ontology, GO_0005667)
Link: http://amigo.geneontology.org/amigo/term/GO:0005667
